KLRC3 (Homo sapiens): relations recorded in curated interaction databases

KLRC3 interacts with ATP13A2 (BioGRID) [PMID 33961781]; BACE1 (BioGRID) [PMID 33961781]; CDK3 (BioGRID) [PMID 33961781]; DPY19L4 (BioGRID) [PMID 33961781]; GALNT13 (BioGRID) [PMID 33961781]; HLA-DMB (BioGRID) [PMID 33961781]; IFNGR1 (BioGRID) [PMID 33961781]; ITGB5 (BioGRID) [PMID 33961781]; KLRD1 (BioGRID/HPRD) [PMID 8943374]; LRP12 (BioGRID) [PMID 33961781]; LRRC3 (BioGRID) [PMID 33961781]; NRP2 (BioGRID) [PMID 33961781]; PIGM (BioGRID) [PMID 33961781]; PIGO (BioGRID) [PMID 33961781]; RHOU (BioGRID) [PMID 26598620]; RNF13 (BioGRID) [PMID 33961781]; RNF167 (BioGRID) [PMID 33961781]; SEL1L (BioGRID) [PMID 33961781]; SGCB (BioGRID) [PMID 33961781]; SIDT2 (BioGRID) [PMID 33961781]; SLC47A1 (BioGRID) [PMID 33961781]; STIM1 (BioGRID) [PMID 33961781]; TCTN2 (BioGRID) [PMID 33961781]; TM9SF4 (BioGRID) [PMID 33961781]; TMEM18 (BioGRID) [PMID 33961781].
KLRC3 interacts with TMEM181 (BioGRID) [PMID 33961781]; TMEM62 (BioGRID) [PMID 33961781]; TYROBP (HPRD) [PMID 10201920].
KLRC3 is in a complex with KLRD1 (IntAct) [PMID 14681455, 18448674].